Organism: Schizosaccharomyces pombe
Source: PomBase single-locus phenotype annotations

Genes whose perturbation gives this phenotype (1):
- erh1 (protein erh1): erh1-I11R,L13R (amino_acid_mutation, Not assayed or wild type, microscopy) PMID:31974447

Phenotype: abnormal RNA localization during meiotic cell cycle
A cell phenotype in which the localization of an RNA in a cell is abnormal during the meiotic cell cycle. An RNA may be observed in a place where it is not normally found, absent from a place where it is normally found, or both.
Identifier: FYPO:0007608
Synonyms: abnormal cellular RNA localization during meiotic cell cycle; abnormal RNA localisation during meiotic cell cycle
Parent terms: is a abnormal RNA localization
